Organism: Homo sapiens
Source: ChEA3 tissue library, skin
Content: genes co-expressed with the factor in samples of this tissue

Co-expressed genes (300):
PRRG2, TINCR, IL18, NECTIN4, RNF39, SLC31A2, KRT80, EPS8L1, HOXC13, CYSRT1, SCNN1B, PRSS8, RHOD, PKP3, TMEM40, C6orf132, C15orf62, IL22RA1, CD164L2, CRYBG2, SERPINB7, PERP, TACSTD2, CLTB, PTK6,
ABLIM2, TMEM79, SULT2B1, LAD1, ALOXE3, ANXA9, DLX5, LGALSL, IL38, TUFT1, TGM1, GRHL3, MAPK13, GJB3, LIPM, BTBD16, SBSN, RASSF7, LLGL2, PROM2, TMEM86A, SLC39A2, GNA15, OVOL2, EFNA3,
SDR16C5, LPAR5, XG, WFDC5, CSTA, CLDN1, PPP1R13L, ADGRF4, MYRFL, SPRR1B, DMKN, EPS8L2, JUP, CDS1, HES2, SPINT1, KLC3, ABCG1, IGSF22, IL20RA, NCCRP1, IRX4, KLK11, B4GALNT3, RP1-20N18.10,
TMPRSS13, CERS3, ESRP2, SPRR2E, IL1R2, KDF1, CLIC3, GPR87, ITPKC, DLX3, SFN, GJB4, SPNS2, ZNF385A, EPN3, IL36RN, CBLC, HOPX, REEP4, CWH43, CTNNBIP1, GLTP, SLC44A3-AS1, PARD6G, AC003682.17,
C19orf33, AQP9, NIPAL4, TENT5B, ANKRD22, ADIPOR1, ATP6V1C2, ADRB2, TMEM238, LCE2B, BICD2, LCE2D, IVL, RIPK4, SACK1H, GRB7, CCDC120, CAPNS2, PIM1, TSTD1, WWC1, CEBPA, ARL4D, PGLYRP4, ZNF750,
EPHB3, MAB21L4, S100A14, SDCBP2, KRT6A, PPL, LCE6A, KRT78, PAQR7, LIMK2, PHLDB3, LCE1C, YBX3, CRB3, SMPD3, CNKSR1, OR10A3, SPRR2D, LMTK3, TGM4, DUSP14, HSPB1, KLK1, INAVA, LYPD5,
EFNA1, BNIPL, FBXO2, KLK5, CRCT1, TUBA4A, MAPKAPK3, VWA5A, ZBTB7A, KLF5, PPP1R14C, BAIAP2, HSPB8, UPK3BL1, CDKN2B, CPTP, CARD18, ELMO3, CAMSAP3, BPIFC, IL1RN, KRT16P6, MYO5B, GSDMA, ARHGAP40,
SACK1C, SOX15, MAL2, RNF225, CPA4, KRT23, LCE5A, CES2, PRRG4, KRT17, RDH12, PLA2G4B, EPHX3, RHOV, DLL1, CDSN, LRATD1, SPAG1, C1orf116, HEBP2, TNFSF9, NMNAT3, RAB11FIP1, KLK8, TM7SF2,
EPB41L4B, ZNF524, MROH6, USP2, PDZD2, PKP1, GJB5, OR10A6, LCE1A, SH3RF2, ZNF185, PRELID2P1, FXYD3, CYP4F22, CASZ1, PWWP2B, LYPD3, PAK6, GGT6, RNASEH2CP1, CMIP, PRB2, MALL, RAB25, ELOVL7,
STARD10, SPINT2, LCE2A, BSPRY, HR, KLK10, TRIM29, IFNLR1, DUOXA1, SLC38A5, IL20RB, S100A16, NHLH2, UBAP1, TMEM184A, OVCH2, RRAD, EVPL, IL37, GGCT, ENTPD2, GATA3, CYB5R1, KPRP, KCNK1,
TRIM16, CYB561, LCE1D, MRGPRX1, AQP3, PIP4K2C, TOLLIP, SLC46A2, RPS6KB2, LCE3D, GRHL2, LCE1E, BTG2, IL36R, SPRR1A, MFSD6, HSD17B8, TREX2, AMN, DAPP1, SERPINB5, KLK14, FAM89A, VAMP8, KRTAP19-7,
PPDPF, KCTD1, ARHGEF5, PLA2G2F, SLC5A1, CSTB, FOXQ1, GREP1, S1PR5, NDRG2, PRKCZ, CCDC63, FZD10, PITHD1, TMBIM1, FGF11, SOX7, ATP12A, A2ML1, ARHGEF37, DEFB1, RAET1E, ST6GALNAC2, EPPK1, ZNF296

Transcription factor: SP6 (Sp6 transcription factor)
